Cell type: Cpc, Blood
Species: Mus musculus
Database: singleCellBase
Papers: GATA6 mutations in hiPSCs inform mechanisms for maldevelopment of the heart, pancreas, and diaphragm
Tissue: Blood

Markers, PMID 33054971 (8):
Gata6, Hand1, Gata4, Isl1, Eomes, Nkx2-5, Hand2, Mesp1
